Organism: Drosophila melanogaster
Source: FlyBase gene groups

Non-receptor tkl kinases (TKL-NR) (11):
cdi ksr LIMK1 Lrrk pll Raf slpr Tak1 Takl1 Takl2 wnd

Tgf-beta receptor family (TGF-R) (5):
babo, put, sax, tkv, wit

Gene group: Tyrosine kinase-like kinases (TKL)
Identifier: FBgg0000232
Parent terms: subgroup of Protein kinases (PK)
Child terms with annotated genes: Non-receptor tkl kinases (TKL-NR) (11); Tgf-beta receptor family (TGF-R) (5)
